ACTR1A (Homo sapiens): relations recorded in MSigDB transcription factor motif sets

ACTR1A has its expression controlled by ESRRA; GATA1; GTF3A; HNF1A; JUN; LEF1; MAZ; MECOM; MEIS1; NRF1; PAX4; PITX2; SF1; SMAD1.